Organism: Homo sapiens
Source: Harmonizome dataset DisGeNET Gene-Disease Associations
Set type: disease
Association: gene-disease associations curated from genetic association studies
Measurement: genetic association by data aggregation from genome-wide association and other genetic association studies

Genes (10):
TUBB2A, RETREG3, CTNNA2, TUBG1, TUBB2B, TUBB3, KIF2A, DIMT1, KIF5C, TUBB

Set: Cortical Displasia
Link: https://www.disgenet.org/browser/0/1/0/C3552236
